Organism: Homo sapiens
Source: miEAA, GO Annotations indirect mature

microRNAs (77):
- hsa-miR-4698
- hsa-miR-335-5p
- hsa-miR-6799-5p
- hsa-miR-378a-5p
- hsa-miR-3689c
- hsa-miR-4763-3p
- hsa-miR-3681-5p
- hsa-miR-6821-3p
- hsa-miR-6808-5p
- hsa-miR-23a-5p
- hsa-miR-764
- hsa-miR-548aj-5p
- hsa-miR-4689
- hsa-miR-6134
- hsa-miR-1273h-5p
- hsa-miR-4433b-3p
- hsa-miR-6879-5p
- hsa-miR-6851-5p
- hsa-miR-4736
- hsa-miR-30b-3p
- hsa-miR-6790-3p
- hsa-miR-1468-3p
- hsa-miR-6865-5p
- hsa-miR-3689d
- hsa-miR-3714
- hsa-miR-6849-5p
- hsa-miR-6747-3p
- hsa-miR-3689a-3p
- hsa-miR-4747-5p
- hsa-miR-149-3p
- hsa-miR-6883-5p
- hsa-miR-548g-5p
- hsa-miR-19a-3p
- hsa-miR-9500
- hsa-miR-4710
- hsa-miR-548f-5p
- hsa-miR-6785-5p
- hsa-miR-7150
- hsa-miR-4764-5p
- hsa-miR-4632-3p
- hsa-miR-3150b-3p
- hsa-miR-4728-5p
- hsa-miR-3691-5p
- hsa-miR-7106-5p
- hsa-miR-7854-3p
- hsa-miR-19b-3p
- hsa-miR-532-3p
- hsa-miR-640
- hsa-miR-6837-5p
- hsa-miR-3934-5p
- hsa-miR-873-5p
- hsa-miR-765
- hsa-miR-6871-5p
- hsa-miR-548x-5p
- hsa-miR-6886-5p
- hsa-miR-125a-3p
- hsa-miR-7113-5p
- hsa-miR-1207-5p
- hsa-miR-6843-3p
- hsa-miR-4685-5p
- hsa-miR-3689b-3p
- hsa-miR-6893-5p
- hsa-miR-6780a-5p
- hsa-miR-4784
- hsa-miR-5196-5p
- hsa-miR-150-5p
- hsa-miR-4713-5p
- hsa-miR-23b-5p
- hsa-miR-1228-3p
- hsa-miR-6815-5p
- hsa-miR-6858-5p
- hsa-miR-2116-3p
- hsa-miR-940
- hsa-miR-6848-3p
- hsa-miR-4722-5p
- hsa-miR-548aw
- hsa-miR-6779-5p

microRNA set: fibroblast proliferation (GO:0048144)
